Organism: Arabidopsis thaliana
Source: Plant Cistrome DAP-seq (O'Malley et al. 2016)
Assay: DAP-seq on PCR-amplified, unmethylated leaf genomic DNA
Peaks: 727
Target rule: peak summit from 1,000 bp upstream to 200 bp downstream of the gene start

Genes with a peak near their start (160):
AT5G45580 ETG1 AT1G01115 AT4G08800 AT2G45870 AT4G23860 AT5G37940 DOT4 AT1G74088 HCF208 AT5G40320 AT1G58590 AT2G01021 RAP2.1 AT1G64920 FTA AT5G67090 LHCB6 SNI1 AT5G10340 MUB5 AT5G14560 AT4G06536 RPA70B AT5G24206
MCM2 AT5G40460 ORC2 AT5G33806 SDG4 AT3G47580 AT2G04020 AT4G18740 AT5G18700 STP7 AT3G23740 PSF2 AT5G27230 AT5G52950 AT5G18740 MSI3 AT4G14120 RBR1 AT5G40316 FANCM AT3G29580 AT5G63280 AT1G42960 AT3G48490 ORC3
AT4G02820 ORC1A AT5G52960 AT4G08230 AT3G52630 AT1G19480 PDE312 HTA9 TIL1 ATIM AT4G26055 FAS1 ABCF4 RGP4 PCK2 AT2G08986 AT3G41979 SLD5 AT4G08790 AT5G27490 MCM6 ABCG7 SARK AT3G29300 AT4G17270
AGL90 MIR405b AT1G15825 AT2G14910 AT1G11362 ADT6 AT5G39390 TAF5 AT2G24617 AT1G31760 MCM5 AT1G44050 AT1G03070 AT3G12290 AT2G44580 AT1G23300 KOM LACS4 AT5G38700 AT1G15830 ICU2 AT2G01020 AT3G12540 RECQI1 AT1G19880
AT4G12640 COP9 AT5G18710 LCR40 AT1G29630 WAKL1 ZIFL2 AT2G22720 ORC1B PKP-BETA1 AT1G35617 MCM8 MSH6 GDU6 AT2G21850 OTP84 SERK4 AT1G21960 EMB2813 PIPK10 AT4G02055 AT3G43880 AT3G32130 CYP702A5 AT5G64541
MIR398c AT5G38930 AT5G10370 SWEET6 AT2G01023 EMB2786 AT2G16586 AT5G52495 AT2G01010 AT4G12917 AT1G56610 AT2G34800 AT5G63270 MIR405d AT3G57440 AT3G09670 AT5G18720 PTEN1 AT4G19510 AT5G16680 AT5G04780 AT2G45860 AT4G05136 AT4G26600 CLE40
AT2G20110 AGD7 GH9B6 AT2G30550 ACR7 AT4G08351 BGLU13 MSI2 JKD AT1G10652

Regulon: DEL2 binding targets
Family: E2FDP
Product: DP-E2F-like 2
GEO sample: GSM1925281
